Myocardial Diseases, Secondary
Homo sapiens, DisGeNET, curated associations

UMLS: C0036529
Class: Disease or Syndrome

Associated genes (69):
- TNF (tumor necrosis factor): score 0.50; CTD; 1 papers
- DMD (dystrophin): score 0.31; CTD; 3 papers
- TMEM70 (transmembrane protein 70): score 0.31; CTD; 1 papers
- ADCY5 (adenylate cyclase 5): score 0.30; CTD; 2 papers
- ADCYAP1 (adenylate cyclase activating polypeptide 1): score 0.30; CTD; 1 papers
- ADORA2A (adenosine A2a receptor): score 0.30; CTD; 1 papers
- PARP1 (poly(ADP-ribose) polymerase 1): score 0.30; CTD; 1 papers
- ADRB2 (adrenoceptor beta 2): score 0.30; CTD; 1 papers
- GRK2 (G protein-coupled receptor kinase 2): score 0.30; CTD; 1 papers
- AGT (angiotensinogen): score 0.30; CTD; 1 papers
- AKT1 (AKT serine/threonine kinase 1): score 0.30; CTD; 1 papers
- APP (amyloid beta precursor protein): score 0.30; CTD; 1 papers
- FAS (Fas cell surface death receptor): score 0.30; CTD; 3 papers
- FASLG (Fas ligand): score 0.30; CTD; 2 papers
- AQP2 (aquaporin 2): score 0.30; CTD; 1 papers
- ATF3 (activating transcription factor 3): score 0.30; CTD; 1 papers
- AVP (arginine vasopressin): score 0.30; CTD; 1 papers
- AVPR2 (arginine vasopressin receptor 2): score 0.30; CTD; 1 papers
- BDKRB2 (bradykinin receptor B2): score 0.30; CTD; 1 papers
- CAT (catalase): score 0.30; CTD; 1 papers
- CBR1 (carbonyl reductase 1): score 0.30; CTD; 1 papers
- CS (citrate synthase): score 0.30; CTD; 1 papers
- MAPK14 (mitogen-activated protein kinase 14): score 0.30; CTD; 1 papers
- CYP2C9 (cytochrome P450 family 2 subfamily C member 9): score 0.30; CTD; 1 papers
- EDN1 (endothelin 1): score 0.30; CTD; 1 papers
- EPO (erythropoietin): score 0.30; CTD; 4 papers
- HGF (hepatocyte growth factor): score 0.30; CTD; 2 papers
- HSPD1 (heat shock protein family D (Hsp60) member 1): score 0.30; CTD; 1 papers
- HSPE1 (heat shock protein family E (Hsp10) member 1): score 0.30; CTD; 1 papers
- IL1A (interleukin 1 alpha): score 0.30; CTD; 1 papers
- IL1B (interleukin 1 beta): score 0.30; CTD; 1 papers
- IL4 (interleukin 4): score 0.30; CTD; 1 papers
- IL6 (interleukin 6): score 0.30; CTD; 1 papers
- ITGB1 (integrin subunit beta 1): score 0.30; CTD; 1 papers
- LDHA (lactate dehydrogenase A): score 0.30; CTD; 1 papers
- LPL (lipoprotein lipase): score 0.30; CTD; 1 papers
- MAPT (microtubule associated protein tau): score 0.30; CTD; 1 papers
- MAP3K5 (mitogen-activated protein kinase kinase kinase 5): score 0.30; CTD; 1 papers
- MT-CO1 (mitochondrially encoded cytochrome c oxidase I): score 0.30; CTD; 1 papers
- MYBPC3 (myosin binding protein C3): score 0.30; CTD; 1 papers
- NDUFS2 (NADH:ubiquinone oxidoreductase core subunit S2): score 0.30; CTD; 1 papers
- NDUFV2 (NADH:ubiquinone oxidoreductase core subunit V2): score 0.30; CTD; 1 papers
- NPPB (natriuretic peptide B): score 0.30; CTD; 2 papers
- OLR1 (oxidized low density lipoprotein receptor 1): score 0.30; CTD; 1 papers
- PDK2 (pyruvate dehydrogenase kinase 2): score 0.30; CTD; 1 papers
- POMC (proopiomelanocortin): score 0.30; CTD; 1 papers
- PPARD (peroxisome proliferator activated receptor delta): score 0.30; CTD; 1 papers
- PPP1R1A (protein phosphatase 1 regulatory inhibitor subunit 1A): score 0.30; CTD; 1 papers
- PRKAA2 (protein kinase AMP-activated catalytic subunit alpha 2): score 0.30; CTD; 1 papers
- PRKCE (protein kinase C epsilon): score 0.30; CTD; 1 papers
- MAPK1 (mitogen-activated protein kinase 1): score 0.30; CTD; 1 papers
- MAPK3 (mitogen-activated protein kinase 3): score 0.30; CTD; 1 papers
- MAPK11 (mitogen-activated protein kinase 11): score 0.30; CTD; 1 papers
- PSEN1 (presenilin 1): score 0.30; CTD; 1 papers
- PTGS2 (prostaglandin-endoperoxide synthase 2): score 0.30; CTD; 1 papers
- SGCB (sarcoglycan beta): score 0.30; CTD; 1 papers
- SGCD (sarcoglycan delta): score 0.30; CTD; 2 papers
- SOD2 (superoxide dismutase 2): score 0.30; CTD; 1 papers
- STAT3 (signal transducer and activator of transcription 3): score 0.30; CTD; 2 papers
- THPO (thrombopoietin): score 0.30; CTD; 1 papers
- TLR2 (toll like receptor 2): score 0.30; CTD; 1 papers
- TNNI3 (troponin I3, cardiac type): score 0.30; CTD; 1 papers
- TNNT2 (troponin T2, cardiac type): score 0.30; CTD; 2 papers
- YWHAH (tyrosine 3-monooxygenase/tryptophan 5-monooxygenase activation protein eta): score 0.30; CTD; 1 papers
- MYOT (myotilin): score 0.30; CTD; 1 papers
- SCO2 (synthesis of cytochrome C oxidase 2): score 0.30; CTD; 1 papers
- RHOJ (ras homolog family member J): score 0.30; CTD; 1 papers
- EPG5 (ectopic P-granules 5 autophagy tethering factor): score 0.30; CTD; 1 papers
- TRIM63 (tripartite motif containing 63): score 0.30; CTD; 1 papers
